# licensing

Organism: Homo sapiens
Source: Harmonizome dataset GeneRIF Biological Term Annotations
Set type: biological term
Association: gene-biological term associations from literature-supported statements describing functions of genes
Measurement: association by literature curation

Genes (25):
AR ATR CCNE1 CDC6 CDH1 CDK2 CDKN1A CDT1 GMNN KAT7 KIR3DL1 KLRA1P KMT2A KMT5A MAPK8 MCM6 MDC1 MRE11 NBN NCOR2 ORC1 PLK1 RAD50 RBX1 SSRP1
